Organism: Danio rerio
Source: Gene Ontology annotations
Aspect: molecular function
Evidence codes: IDA direct assay

Genes annotated directly (1):
- glrx2 (glutaredoxin 2): enables, IDA PMID:23756812

Further genes annotated to more specific terms (2):
gsr, gsto2

GO term: glutathione disulfide oxidoreductase activity
Catalysis of the reaction: 2 glutathione + electron acceptor = glutathione disulfide + electron donor.
Identifier: GO:0015038
Synonyms: glutathione disulphide oxidoreductase activity
Parent terms: is a disulfide oxidoreductase activity
Child terms with annotated genes: glutathione-disulfide reductase (NADPH) activity (1); glutathione dehydrogenase (ascorbate) activity (1)
